microRNA set: mitotic cell cycle
Species: Homo sapiens
Database: miEAA, miRPathDB GO Biological process mature

microRNAs (99):
hsa-let-7a-5p, hsa-let-7b-5p, hsa-let-7e-5p, hsa-miR-1-3p, hsa-miR-100-5p, hsa-miR-103a-3p, hsa-miR-106a-5p, hsa-miR-124-3p, hsa-miR-125b-5p, hsa-miR-130a-3p, hsa-miR-130b-3p, hsa-miR-133b, hsa-miR-138-5p, hsa-miR-148a-3p, hsa-miR-149-5p, hsa-miR-152-3p, hsa-miR-155-5p, hsa-miR-15a-5p, hsa-miR-15b-5p, hsa-miR-16-1-3p, hsa-miR-16-5p, hsa-miR-17-5p, hsa-miR-181a-5p, hsa-miR-181b-5p, hsa-miR-181c-5p,
hsa-miR-181d-5p, hsa-miR-182-5p, hsa-miR-184, hsa-miR-185-5p, hsa-miR-186-5p, hsa-miR-187-3p, hsa-miR-18a-3p, hsa-miR-18a-5p, hsa-miR-192-5p, hsa-miR-193b-3p, hsa-miR-195-5p, hsa-miR-196b-5p, hsa-miR-199a-5p, hsa-miR-19a-3p, hsa-miR-200a-3p, hsa-miR-200b-3p, hsa-miR-200c-3p, hsa-miR-203a-3p, hsa-miR-20a-5p, hsa-miR-21-5p, hsa-miR-210-3p, hsa-miR-212-3p, hsa-miR-215-5p, hsa-miR-22-3p, hsa-miR-221-3p,
hsa-miR-222-3p, hsa-miR-223-3p, hsa-miR-25-3p, hsa-miR-26a-5p, hsa-miR-29a-3p, hsa-miR-29b-3p, hsa-miR-300, hsa-miR-301a-3p, hsa-miR-301b-3p, hsa-miR-30a-3p, hsa-miR-30a-5p, hsa-miR-30c-5p, hsa-miR-31-3p, hsa-miR-324-3p, hsa-miR-324-5p, hsa-miR-331-3p, hsa-miR-34a-5p, hsa-miR-34b-5p, hsa-miR-34c-5p, hsa-miR-3616-3p, hsa-miR-376c-3p, hsa-miR-378a-3p, hsa-miR-424-5p, hsa-miR-4278, hsa-miR-429,
hsa-miR-4295, hsa-miR-4428, hsa-miR-449a, hsa-miR-451a, hsa-miR-4761-3p, hsa-miR-484, hsa-miR-492, hsa-miR-497-5p, hsa-miR-5003-5p, hsa-miR-503-5p, hsa-miR-505-3p, hsa-miR-524-5p, hsa-miR-543, hsa-miR-548at-5p, hsa-miR-574-3p, hsa-miR-6074, hsa-miR-615-3p, hsa-miR-6789-5p, hsa-miR-885-5p, hsa-miR-92a-1-5p, hsa-miR-92a-3p, hsa-miR-92b-3p, hsa-miR-96-5p, hsa-miR-99a-5p
